Organism: Mus musculus
Source: miEAA, miRTarBase mature

microRNAs (10):
mmu-miR-1192, mmu-miR-694, mmu-miR-706, mmu-miR-191-5p, mmu-miR-30e-5p, mmu-miR-1195, mmu-miR-3089-5p, mmu-miR-804, mmu-miR-324-3p, mmu-miR-495-3p

microRNA set: Riok3
